Organism: Mus musculus
Source: miEAA, GO Annotations indirect mature

microRNAs (25):
- mmu-miR-511-3p
- mmu-miR-466n-3p
- mmu-miR-425-5p
- mmu-miR-362-3p
- mmu-miR-301b-3p
- mmu-miR-1264-3p
- mmu-miR-344e-3p
- mmu-miR-466d-3p
- mmu-miR-124-3p
- mmu-miR-329-3p
- mmu-miR-466i-3p
- mmu-miR-760-5p
- mmu-miR-181a-5p
- mmu-miR-377-3p
- mmu-miR-342-3p
- mmu-miR-344d-3p
- mmu-miR-466a-3p
- mmu-miR-467g
- mmu-miR-297b-3p
- mmu-miR-340-5p
- mmu-miR-669m-3p
- mmu-miR-410-3p
- mmu-miR-466e-3p
- mmu-miR-30e-5p
- mmu-miR-466l-3p

microRNA set: L-kynurenine transmembrane transport (GO:0140924)
